Organism: Xenopus tropicalis
Source: Gene Ontology annotations
Aspect: biological process
Evidence codes: IBA biological aspect of ancestor

Genes annotated directly (1):
- cd22 (CD22 molecule): involved in, IBA

Further genes annotated to more specific terms (4):
gpr183.2, sash3, tnfrsf21, tnfsf13

GO term: regulation of B cell proliferation
Any process that modulates the frequency, rate or extent of B cell proliferation.
Identifier: GO:0030888
Synonyms: regulation of B lymphocyte proliferation; regulation of B-cell proliferation; regulation of B-lymphocyte proliferation
Parent terms: is a regulation of lymphocyte proliferation; is a regulation of B cell activation
Regulates: regulates B cell proliferation
Child terms with annotated genes: negative regulation of B cell proliferation (1); positive regulation of B cell proliferation (3)
